Category: Cilia: other
Species: Caenorhabditis elegans
Database: WormCat

Genes (11):
cfap-36 che-10 nubp-1 hyls-1 cfap-20 rpi-2 nphp-2 dyf-17 dyf-19 cil-7 R02E12.4
